Gene list: mir33b
Organism: Homo sapiens
Source: Harmonizome dataset GeneRIF Biological Term Annotations
Set type: biological term
Association: gene-biological term associations from literature-supported statements describing functions of genes
Measurement: association by literature curation
microRNA 33b. microRNAs (miRNAs) are short (20-24 nt) non-coding RNAs that are involved in post-transcriptional regulation of gene expression in multicellular organisms by affecting both the stability and translation of mRNAs. miRNAs are transcribed by RNA polymerase II as part of capped and polyadenylated primary transcripts (pri-miRNAs) that can be either protein-coding or non-coding. The primary transcript is cleaved by the Drosha ribonuclease III enzyme to produce an approximately 70-nt stem-loop precursor miRNA (pre-miRNA), which is further cleaved by the cytoplasmic Dicer ribonuclease to generate the mature miRNA and antisense miRNA star (miRNA*) products. The mature miRNA is incorporated into a RNA-induced silencing complex (RISC), which recognizes target mRNAs through imperfect base pairing with the miRNA and most commonly results in translational inhibition or destabilization of the target mRNA. The RefSeq represents the predicted microRNA stem-loop. [provided by RefSeq, Sep 2009] (NCBI Entrez Gene Database, 693120)

Genes (4):
- MIR33A (microRNA 33a)
- MIR33B (microRNA 33b)
- MYC (MYC proto-oncogene, bHLH transcription factor)
- SREBF1 (sterol regulatory element binding transcription factor 1)
